Reston ebolavirus - Siena/Philippine-92: curated Gene Ontology annotations
Source: UniProt-GOA
Evidence codes: ISS sequence or structural similarity

extracellular region (cellular component, GO:0005576)
- GP (Envelope glycoprotein): located in, ISS

host cell plasma membrane (cellular component, GO:0020002)
- GP: located in, ISS

virion membrane (cellular component, GO:0055036)
- GP: located in, ISS
